Primary somatosensory area, barrel field, layer 6a
Mus musculus, Enrichr library Allen Brain Atlas

Set type: genes expressed above or below the brain average in a brain structure
Resource: http://www.brain-map.org/

Up-regulated or higher (301):
Abcd2, Acsl1, Adamts9, Adck1, Adcy10, ADSS, Afap1l1, Aggf1, Akirin1, Alkbh8, Ambra1, Amigo1, Apbb1, Arfgap3, Arhgap25, Arhgap31, Arhgef17, Arhgef25, Arnt, Ash1l, Atoh8, Rad54l, B4galt6, Banf1, Bmal2,
Bnip3, Brd7, Brsk1, C17ORF49, C21ORF59, C3ORF14, Cacnb4, Camk2g, Cav2, Ccdc22, Ccdc81, Ccdc86, Cchcr1, CCL21, Ccnt1, Cdc14b, Cdc26, Cdh18, Cdk15, Cdk16, Cep250, Cep55, Cfap251, Chmp1a, Chsy3,
Clk3, Clspn, Clstn2, Cnot4, Cnpy4, Commd4, Cramp1, Creb3, Crnkl1, Csf3r, Cuzd1, Cyrib, Dab2ip, Dcbld2, Ddx27, Dennd5b, Disc1, Dmc1, Dnase2b, Dpp8, Dtwd1, Eed, Efhd2, Efna1, Efna5,
Eif2b4, Ell2, Eloc, Ephb6, Esrp1, Exoc8, Extl1, Eya4, Fam3c, Fam8a1, Fancg, Fat1, Fbxl3, Ferry3, Fgd2, Fgr, Fhl5, Flii, Flt3l, Foxo3, Fundc2, Gadd45a, Gal3st1, Gas2l3, Gask1b,
Gca, Gcc1, Gmeb1, Gmpr2, Gpa33, Gpcpd1, Gpr21, Gpr35, Gpr82, Grip2, Grm3, Grpr, Gsc2, Hdac4, Hoxb4, Hs3st2, Hsd11b1, Hspb7, Ier5, Il17ra, Inppl1, Insig2, Ints7, Irx6, Itgav,
Itgb3, Jdp2, Kat14, Elk3, Kcnk2, Kcnt2, KIAA1715, Kif5c, Klhl20, Klk9, Krit1, Lag3, Lamb3, Larp1, Lasp1, Leng9, Llgl2, Lnx1, LOC100129361, Lpcat3, Lrp1, Lrrc38, Lrrc45, Lrrc55, Lrrc56,
Lrrc57, Macrod2, Mapk9, Mcm7, Mdp1, Meaf6, Med10, Mef2b, Mettl13, Mical1, Mical3, Mindy4, Mmadhc, Mocs2, MORC2, Mphosph6, Mrpl37, Mms19, Mtus2, Mvd, Myl4, Myo9b, Myof, Nanos2, Ndfip2,
Ndufc2, Niban1, Arc, Ntm, Nudcd3, Nudt14, Ocrl, Olr1, Or2b11, Pabpn1l, Paics, Pak5, Pamr1, Pcdh7, Pdgfa, Phtf2, Phyh, Pik3r5, Pir, Pkdrej, Plaur, Polr1h, Polr3c, Polr3h, Pop4,
Ppid, Ppm1l, Ppp1r9b, Ppt1, Ppwd1, Prickle1, Prkag1, Qtman, Rad18, Rassf2, Rbm6, Rell1, Rhbdl2, Rhobtb2, Rmnd5a, Rnf130, Rorb, Rp9, Rusc2, Rxfp1, Samd4b, Samd7, Satb1, Satb2, Septin7,
Setd7, Sfmbt1, Sgtb, Slc10a7, Slc1a2, Slc30a4, Slc30a7, Slc37a1, Slc49a4, Slc5a1, Slc9a4, Slf1, Slitrk5, Snrnp27, Sorcs1, Sphk2, Spire1, Srr, Stac2, Stub1, Sumo1, Susd3, Syt12, Sytl2, Taf11,
Taf9, Tanc2, Tbcd, Tbck, Tbrg1, Tent2, Terb1, Thbs4, Timm8b, Tmem138, Tmem190, Tmem33, Tmpo, Tmub2, Tnpo2, Trpc4ap, Trpt1, Ttc7, Tut1, Txndc15, Ubl5, Ubxn6, Ucp1, Upk3b, Usp10,
Usp51, Vegfa, Vmp1, Vps72, Vps8, Wdr33, Wdr4, Wdr5, Wdr91, Wnt10a, Yju2, Ypel3, Zc3h14, Zdhhc5, Zdhhc9, Zfp143, Zfp281, Zfp366, Zfp637, Zfp830, Zic4, Zmat5, ZNF790, ZNF91, Znhit2,
Zw10

Down-regulated or lower (300):
Acacb, Acer3, Acsm4, Actl9, Actr5, Adamts18, Adcy7, Adgre5, Adh7, Adora3, Agtrap, Akna, Aldh9a1, Amigo2, Amtn, Amy2b, Ankrd60, Aqp4, Arhgap36, Arl6, Armcx3, Arrdc1, Art4, Asf1a, Atf3,
Axin1, Baiap3, Barhl1, Bcs1l, Bend3, Bet1, Bik, Bpifa3, Btd, C15ORF26, C16ORF52, C17ORF80, C17ORF98, C1ql2, C20ORF141, C2ORF61, C2ORF70, C2ORF82, C8ORF37, Cachd1, Cacna1c, Capn9, Ccdc106, Ccdc146, Cd200r1,
Cd247, Cd320, Cdc42bpg, Cdh23, Cdh3, Cdhr2, Cdkal1, Cfh, Chad, Chaf1a, Chpt1, Chrm5, Chtf18, Clrn3, Cmklr2, Cmtm8, Crebzf, Crispld2, Crlf2, Ctf1, Ctss, CXORF23, Cyb5d1, CYP2C9, Decr1,
Dlk1, Dok7, Dph2, Dppa4, Dpysl5, Efemp2, Elmo3, Elof1, Elovl3, Emp1, Eno4, Entpd2, Epyc, Ezr, Fabp12, FAM127A, Fam89b, Fars2, Fbxw10, Fcgr2b, Fchsd2, Fgfr1, Fign, Frg1, Frrs1,
Ftcd, Fzd8, Gabrg1, Gabrp, Gch1, Gdpd2, Gdpd4, Get1, Glra3, Gmps, Golt1a, Gpat3, Gpc5, Gpc6, Gpn3, Gpr171, Grb10, Grk2, Ngb, Guca1a, Hectd3, Hepacam2, Higd1a, Hopx, Hoxb13,
Hpse2, Htr2c, Hyal1, Il13ra1, Il17rc, Il27ra, Ints4, Isl1, Itgax, Itgb3bp, Jarid2, Junb, Kcnd3, Kcne3, Kcne4, Kcnh8, Kcnq1, Kctd5, Klhl34, Kpna7, Krcc1, Krt81, Lctl, Ldlr, Letmd1,
Lhfpl3, Lhx5, Lrat, Lrig1, Lrp2bp, Lsm5, Macrod1, Map7d3, Mapk3, Masp2, Mc3r, Med8, Megf11, Mep1b, Mettl21a, Mfng, Mfsd2a, Mia2, Micall2, Mki67, Mlc1, Mmp3, Mob3b, Mogat2, Mtss1,
Mycbpap, Mylk, N4bp2, NAT6, Neurl3, Nkiras2, Noxo1, Nr5a1, Nrg4, Nrp2, Or10q1, Or13g1, Or51s1, Ostc, P2ry10, Palb2, Pank2, Pappa, Pbld1, Pdgfd, Pdgfrl, Phospho2, Pigt, Pilra, Pjvk,
Pkia, Pknox1, Pla2g12a, Pla2r1, Pou4f1, Ppih, Ppp2r2b, Ppp4c, Prdm14, Prdm9, Prmt2, Pttg1ip, Pym1, Rab39a, Ranbp6, Rasip1, Rassf1, Rbm27, Rc3h1, Rcbtb2, Rec8, Relb, Reps1, Rfx3, Rhebl1,
Rhoc, Ric8b, Rpl3l, S1pr2, Samhd1, Sdc4, Sebox, Sell, Serpinf1, Wbp4, Sh2b2, Slamf7, Slc13a3, Slc15a3, Slc17a2, Slc22a12, Slc22a13, Slc25a24, Slc26a5, Slc29a4, Slc39a12, Slc5a3, Smpd2, Sntb1, Snx20,
Snx22, Sox13, Sparc, Spint2, Srebf1, Stat1, Stat3, Steap3, Styxl1, Suv39h2, Syap1, TAS2R40, Tcf7l1, Tcl1, Tdrd1, Tfpi, Timp1, Tinagl1, Tjp3, Tmem106c, Tmem184b, Tmem80, Tmub1, Tnip3, Trim56,
Trip4, Tspo, Ttk, Tyr, Ung, Uts2, Vangl2, Vash2, Vasp, Vav1, Vwa5a, Wbp2nl, Wdr31, Wnt7b, Zbtb49, Zbtb5, Zcchc12, Zfp263, Zfp423, Zfp521, Zfp618, Zic5, ZNF558, ZNF658, Zng1
